Organism: Homo sapiens
Source: miEAA, NPInter mature

microRNAs (7):
hsa-miR-34a-3p hsa-miR-449a hsa-miR-1207-3p hsa-miR-449b-3p hsa-miR-34c-3p hsa-miR-1827 hsa-miR-196b-3p

microRNA set: CSF2RA
